Organism: Mus musculus
Source: Mouse Genome Informatics, Mammalian Phenotype annotations of single-gene genotypes

Genes whose perturbation gives this phenotype (1):
- Ciroz (ciliated left-right organizer protein containing ZP-N domains): Ciroz<tm1b(EUCOMM)Hmgu>/Ciroz<tm1b(EUCOMM)Hmgu> PMID:39753129

Phenotype: visceral organ asymmetry
lateral duplication of some or all internal organs
Identifier: MP:0011248
Parent terms: is a heterotaxia
